Organism: Homo sapiens
Source: Human Phenotype Ontology gene annotations

Genes with this phenotype in their diseases (1):
- IFIH1 (interferon induced with helicase C domain 1): Singleton-Merten syndrome 1 (OMIM:182250)

Phenotype: Expanded metatarsals with widened medullary cavities
Identifier: HP:0008102
Parent terms: is a Abnormal metatarsal morphology
